# mitochondrial respirasome assembly

Organism: Homo sapiens
Source: Harmonizome dataset GO Biological Process Annotations 2025
Set type: biological process
Association: gene-biological process associations from curated gene annotations
Measurement: association by literature curation

Genes (10):
HIGD2A, HIGD1C, HIGD1B, STMP1, COX7A2L, HIGD1A, RAB5IF, COX7A2, HIGD2B, COX7A1

Link: http://amigo.geneontology.org/amigo/term/GO:0097250
